CREB1 (cAMP responsive element binding protein 1)
Homo sapiens, ChEA3 tissue library, breast

Content: genes co-expressed with the factor in samples of this tissue

Co-expressed genes (300):
SP3, STAM2, EPS15, MAP3K2, ATF2, STAG1, ERCC6L2, SETX, MIB1, ALMS1, PHF3, MOB1A, SCAF8, ZNF507, PTBP3, LATS1, MARCHF7, STRN, RANBP2, ZNF148, USP34, PIKFYVE, RLIM, ELK4, PTPN4,
ZBED6, BIRC6, MGA, DICER1, ATAD2B, DNAJB14, ZNF510, ZNF644, INO80D, CEP350, PIK3C2A, BCLAF1, MATR3, CLOCK, DENND4C, ZNF24, HELZ, RBM12B, CEP192, ZC3H11A, PDS5A, AFTPH, STX17, WAPL, SP4,
ARHGAP12, ZNF254, ZMYM4, ARHGAP5, SPOPL, ZNF260, RC3H2, CCNT2, RNF169, ZBTB33, USF3, RO60, ZFR, ARL5B, TRIP12, LYSMD3, PPM1A, SF3B1, WDFY3, MKLN1, MAP4K5, DDX6, USP37, DMXL1, BLTP3B,
ZBTB41, APC, RIF1, ZZZ3, ARL5A, SPAST, PGGT1B, MED13, BMPR2, TET2, FOXN2, LTN1, DPP8, ZNF484, ARID2, SOCS4, NIN, ERBIN, ZNF460, UBR3, XRN1, ASXL2, LRBA, MAP4K3, ZNF184,
ATF7IP, VCPIP1, ZFX, SMAD5, PDIK1L, OSBPL8, FEM1B, ZNF654, CD2AP, ZNF451, AQR, LIN54, HIPK3, RBM27, AKAP11, PPP1CB, HECTD1, ICE1, WASHC4, FHIP2A, PPP4R2, TRAPPC8, SMARCA5, HAPSTR1, SGMS1,
COG5, ZBTB6, GTF2A1, FRYL, USP12, MCM9, PRR14L, ZNF322, TOP2B, PTAR1, FBXL4, ANKIB1, MIER3, RBAK, PRKAR1A, FNIP1, ZNF518A, SENP6, SLF2, PPP6R3, PJA2, BLTP1, NEDD1, ZBTB1, PDS5B,
LARP4, STXBP3, DYRK1A, TAOK1, GNA13, ZNF33A, DNAJC13, LIN7C, CTDSPL2, APPL1, ZBTB24, GABPA, SOS2, MIER1, HEATR5B, WDFY1, PPP4R3B, ATG2B, BRCA2, USP9X, UBR2, SENP1, DYRK2, DCUN1D4, PHACTR2,
TASOR, ZDHHC20, ARB2A, ATP11B, RICTOR, SMC5, LNPK, ATXN7, PUM2, SMARCAD1, ACAP2, MBNL3, ATE1, ASF1A, DCUN1D1, NAPEPLD, KLHL28, SP1, RBM12, ZBTB37, PANK3, TBC1D23, CGGBP1, GPD2, ARK2N,
RALGAPA1, SMCHD1, KIDINS220, FUBP1, STYX, ZMYND11, C3orf38, PICALM, AFF4, ZMYM2, ZNF680, INPP4B, BRWD1, ZNF267, ZNF12, RAPGEF2, DMXL2, GPBP1L1, EXOC6, ATR, VPS13A, FANCM, NHLRC2, SRBD1, BRWD3,
NRIP1, SOS1, GSK3B, OTUD4, OXR1, NR2C2, PPIL4, SNX13, SPICE1, TJP1, RNF19A, TBC1D5, CACUL1, TBL1XR1, DCP2, HNRNPLL, ASH1L, PHC3, ZBTB21, NSD1, SCAF11, KIAA0232, VEZF1, ZNF280C, USP25,
RAPGEF6, HIVEP1, HERC1, ZNF146, ATXN1, FAM199X, ZNF845, SIX4, LRP6, USP15, TRAF6, NUP153, CARMIL1, PPM1B, JAK2, ARMC8, TMED8, RNF138, ZBTB14, RFX3, DPY19L4, FBXW11, TOGARAM1, RLF, MTX3,
SBNO1, DOP1A, XPO4, MAP10, SMG1, ZFP62, ZBTB11, KLHL11, CCNT1, MORC3, CHD8, RMP64, ARPP19, ZFYVE16, PAPOLA, RPRD1A, FAM171B, ZNF407, TULP4, DENND4A, GMCL1, MANEA, TMOD3, BACH1, ANKRD18EP
